Organism: Homo sapiens
Source: Rat Genome Database disease ontology annotations
Evidence codes: IAGP association of genotype and phenotype; ISS sequence or structural similarity

Genes annotated directly (1):
- CLCN7 (Cl-/H+ antiporter 7): IAGP from ClinVar; IAGP from OMIM; IAGP from ClinVar PMID:11741829; 6 more

Disease: autosomal dominant osteopetrosis 2
An osteopetrosis characterized by autosomal dominant inheritance of sclerosis predominantly involving the spine, the pelvis, and the skull base, bone fragility and dental abscesses that has material basis in mutation in the CLCN7 gene on chromosome 16p13.
Identifier: DOID:0110938
Synonyms: Albers-Schonberg osteopetrosis; autosomal dominant osteopetrosis type 2; autosomal dominant osteopetrosis, type II; OPTA2
Parent terms: is a autosomal dominant disease; is a spinal disease; is a osteopetrosis
